Taf4a (TATA-box binding protein associated factor 4)
Mus musculus, RegNetwork

Targets (54):
Esrrb Pelp1 Sf3b1 Polr2f Eny2 Ercc3 Prpf31 Rbbp5 Mnat1 Polr2k Gtf2h4 Taf3 Polr2e Gtf2f1 Polr2i Kat8 Polr2b Gtf2e1 Taf8 Tbp Rnf2 Usp22 Mga Gtf2f2 Sgf29
Atxn7l3 Polr2j Taf5 Senp3 Polr2g Mcrs1 Kat2a Max Polr2d E2f6 Sap130 Gtf2b Taf7 Polr2l Taf1 Tada1 Ruvbl1 Gtf2h3 Taf9b Gtf2a1 Cdk7 Taf9 Taf6 Tada2b Polr2h
Taf2 Ercc2 Chd8 Ccnh
